Compound: GNF-PF-1211
Species: Homo sapiens
Database: DGIdb

Targets (5):
- SMN2 (survival of motor neuron 2, centromeric): DTC
- RAB9A (RAB9A, member RAS oncogene family): DTC
- SMN1 (survival of motor neuron 1, telomeric): DTC
- NPC1 (NPC intracellular cholesterol transporter 1): DTC
- POLB (DNA polymerase beta): DTC
